# RP11-810M2.2

Organism: Homo sapiens
Source: miEAA, NPInter precursor

microRNAs (1):
- hsa-mir-194-2
